HMGN3 (high mobility group nucleosomal binding domain 3)
Homo sapiens, ChEA3 tissue library, liver

Content: genes co-expressed with the factor in samples of this tissue

Co-expressed genes (300):
SAP18, NDUFB6, AK6, LSM5, SS18L2, COMMD3, NDUFC1, KGD4, FAM162A, NDUFB3, TRIAP1, SEM1, HINT1, PSMA2, MICOS10, PET100, NDUFS4, COA5, NDUFA1, MRPL22, NDUFB8, PSMB1, PYURF, COXFA4, MRPL33,
IFT25, ATP5PO, WDR83OS, MRPS18C, DEMA1, PSMB6, CIAO2A, DPY30, COMMD6, TMEM208, EMC4, PIN4, EXOSC8, GTF2H5, ZNG1B, SUMO1, FKBP3, KRT10-AS1, DMAC1, ATP5ME, SURF1, XPA, LSM3, SEC61B, ATP5PF,
NDUFA12, MRPL20, PPCS, RPA3, ANAPC16, CISD1, HINT2, MORN2, KBTBD3, PIGH, TMEM242, COQ5, IMMP1L, TSTD1, SELENOK, UBE2V2, SRP19, CDC26, ORMDL1, MCEE, ZCCHC10, NDUFB2, VPS29, DBI, CFAP68,
RBIS, TMEM14A, CZIB, TIMM21, COX4I1, MSRB2, COX17, UQCC5, TRAPPC6A, MRPL13, SF3B6, EEF1AKMT1, ATP6V1G1, MRPL40, HSPE1, SNRNP27, COQ3, PSMG2, ZBED11, SRP9, TMEM35B, POMP, SPAG16, TEX30, METTL5,
CTD-2021K4.1, LAMTOR5, IDNK, TMEM230, COX6C, METTL23, SDHAF3, PSMA3, COMMD1, CCDC12, CNPY2, RP11-231P20.2, CHCHD7, IER3IP1, MRFAP1L1, SRP14, MGST2, MRPL27, C1D, COX14, NDUFAF1, UBL5, MRPS14, ACOT13, TMA7,
SMIM20, MRPL54, MRPL51, TIMM17A, NDUFB1, ANAPC11, OCIAD2, ATP5MG, NCBP2AS2, SMIM19, TMBIM4, KLHDC2, TMEM126A, NDUFA2, GNG5, MRPL32, ECI2, BCAS2, ATP5F1C, TBCA, FMC1, TOMM5, ARLN, RP11-572P18.1, HSBP1L1,
MRPL57, NDUFAB1, SMUG1, MRPL18, MTX2, UQCR11, NDUFB4, MRPS33, NDUFS3, DNAJC19, UQCRQ, TPRKB, SDF2, FANCL, MPLKIP, AC002398.9, ATP5MJ, TMEM205, TMEM223, BDH2, EMC7, NDUFB11, RNF181, UQCR10, MALSU1,
PSME2, ENY2, CHCHD1, NUDCD2, AKR1A1, MDH1, APTX, COX5B, C11orf71, UNC50, RP11-178C3.1, ZFAND2B, ABHD14A-ACY1, ACP1, RPAIN, VMA22, TRAPPC2L, SIGIRR, GPN3, POLR2I, ISCA2, RHEBP2, GTF2A2, ARL16, TRAPPC2B,
TMEM186, MRPS28, GCSH, TTR, MRPS17, ATP23, COA3, LYSET, DHRS12, HSBP1, ATP5MC1, RP4-583P15.14, C1GALT1C1, ATP5F1E, CETN3, MRPL14, MRPL16, HSD17B8, MRPS7, TIMM8B, STX8, ESD, RP11-80H18.3, CCDC28A, ZNHIT3,
SPCS2, SCOC, POLR3GL, SAXO4, NDUFA13, COX16, RPP25L, POP5, PDHB, NDUFB5, SLC25A26, MCTS1, TCEAL1, GTF3A, MRPL21, RPL36AL, BCS1L, COMMD10, DPM1, KRT10, RPS27L, SELENOH, CMAS, MPC2, ERP29,
NFU1, SNRNP25, MTHFS, MITD1, NDUFS5, MESD, RWDD3, VKORC1, SMDT1, RDH14, DNAJC15, OSTC, OSGEP, ANKRD13C-DT, SNRPG, KLHDC9, ATP5IF1, SLC35A1, SEC11C, ACTR6, COMMD8, NDUFA7, ATP5MK, PARK7, PIGP,
ANAPC10, OCIAD1, GLOD4, FAM174A, JAGN1, MED11, SUB1, ZNF226, PIGF, NEDD8, TSPAN6, DYNLT1, RPL26L1, NMRK1, ANAPC13, NOL4, CHMP5, ZGPAT, LRMDA, ATP5PB, EMC6, HDDC3, ERG28, EIF1B, SNRPE
